Organism: Drosophila melanogaster
Source: FlyEnrichr library GO Biological Process 2018
Set type: genes annotated to a Gene Ontology biological process

Genes (28):
- atl (atlastin)
- btsz (bitesize)
- Gos28 (Golgi SNARE, 28 kDa)
- Membrin (membrin)
- nSyb (neuronal Synaptobrevin)
- Sec20 (Secretory 20)
- Sec22 (Secretory 22)
- Snap24 (Synaptosomal-associated protein 24kDa)
- Snap25 (Synaptosomal-associated protein 25kDa)
- Snap29 (Synaptosomal-associated protein 29kDa)
- Syt1 (Synaptotagmin 1)
- Syt14 (Synaptotagmin 14)
- Syt4 (Synaptotagmin 4)
- Syt7 (Synaptotagmin 7)
- Sytalpha (Synaptotagmin alpha)
- Sytbeta (Synaptotagmin beta)
- Syx13 (Syntaxin 13)
- Syx16 (Syntaxin 16)
- Syx17 (Syntaxin 17)
- Syx1A (Syntaxin 1A)
- Syx4 (Syntaxin 4)
- Syx5 (Syntaxin 5)
- Syx6 (Syntaxin 6)
- Syx7 (Syntaxin 7)
- Syx8 (Syntaxin 8)
- TER94 (Transitional endoplasmic reticulum 94)
- Vamp7 (Vesicle-associated membrane protein 7)
- Vti1a (Vesicle transport through interaction with t-SNAREs 1a)

Gene list: organelle membrane fusion (GO:0090174)
